# fructose metabolic process

Organism: Escherichia coli K-12
Source: Gene Ontology annotations
Aspect: biological process
Evidence codes: IEA electronic annotation

The chemical reactions and pathways involving fructose, the ketohexose arabino-2-hexulose. Fructose exists in a open chain form or as a ring compound. D-fructose is the sweetest of the sugars and is found free in a large number of fruits and honey.

Genes annotated directly (2):
- fsaA (fructose-6-phosphate aldolase 1): involved in, IEA
- fsaB (fructose-6-phosphate aldolase 2): involved in, IEA

Further genes annotated to more specific terms (1):
fruK

Identifier: GO:0006000
Synonyms: fructose metabolism
Parent terms: is a hexose metabolic process
Child terms with annotated genes: fructose catabolic process (1)
